Organism: Homo sapiens
Source: DisGeNET, all sources
Class: Congenital Abnormality

Score 0.3 or more (5):
- KRT1 (keratin 1)
- KRT10 (keratin 10)
- ERCC2 (ERCC excision repair 2, TFIIH core complex helicase subunit)
- GJB3 (gap junction protein beta 3)
- GJB4 (gap junction protein beta 4)

Score 0.1 to 0.3 (5):
JUP, KRT2, COL7A1, DSP, KRT10-AS1

Score below 0.1, mostly text-mined (10):
- KRT9 (keratin 9)
- FLG (filaggrin)
- ALOXE3 (arachidonate epidermal lipoxygenase 3)
- ALOX12B (arachidonate 12-lipoxygenase, 12R type)
- GJB2 (gap junction protein beta 2)
- KLKB1 (kallikrein B1)
- TGM1 (transglutaminase 1)
- GAL (galanin and GMAP prepropeptide)
- KRTAP5-1 (keratin associated protein 5-1)
- KRT126P (keratin 126, pseudogene)

Disease: Hyperkeratosis, Epidermolytic
UMLS: C0079153
